inner medullary collecting duct development
Rattus norvegicus, Gene Ontology annotations

The process whose specific outcome is the progression of the inner medullary collecting duct over time, from its formation to the mature structure. The inner medullary collecting duct is the portion of the collecting duct that lies in the renal inner medulla.

Identifier: GO:0072061
Parent terms: is a collecting duct development
Aspect: biological process
Evidence codes: IDA direct assay; IEA electronic annotation; ISO sequence orthology

Genes annotated directly (3):
- Akr1b1 (aldo-keto reductase family 1 member B1): involved in, IDA PMID:1401064
- Dact2 (dishevelled-binding antagonist of beta-catenin 2): involved in, IEA; ISO
- Wnt7b (Wnt family member 7B): acts upstream of or within, ISO
